Gene set: Defective binding of VWF variant to GPIb:IX:V
Species: Homo sapiens
Database: Harmonizome dataset Reactome Pathways 2024
Link: https://reactome.org/PathwayBrowser/#/R-HSA-9846298
Set type: pathway
Association: protein-pathway associations from curated pathways
Measurement: association by literature curation

Genes (7):
GP9, VWF, GP1BB, COL1A1, GP1BA, COL1A2, GP5
